positive regulation of gamma-delta T cell differentiation (GO:0045588)
Homo sapiens, miEAA, GO Annotations indirect mature

microRNAs (187):
hsa-miR-106a-5p hsa-miR-106b-5p hsa-miR-1193 hsa-miR-122b-3p hsa-miR-1251-5p hsa-miR-1252-5p hsa-miR-1253 hsa-miR-1267 hsa-miR-1279 hsa-miR-1287-3p hsa-miR-129-1-3p hsa-miR-129-2-3p hsa-miR-129-5p hsa-miR-1292-5p hsa-miR-130a-3p hsa-miR-130b-3p hsa-miR-132-3p hsa-miR-133a-3p hsa-miR-138-5p hsa-miR-139-3p hsa-miR-140-3p hsa-miR-140-5p hsa-miR-1468-3p hsa-miR-151a-5p hsa-miR-17-5p
hsa-miR-185-3p hsa-miR-191-5p hsa-miR-193b-3p hsa-miR-19a-3p hsa-miR-19b-3p hsa-miR-203a-5p hsa-miR-204-5p hsa-miR-20a-5p hsa-miR-20b-5p hsa-miR-21-3p hsa-miR-211-5p hsa-miR-2116-5p hsa-miR-212-3p hsa-miR-218-5p hsa-miR-22-5p hsa-miR-2392 hsa-miR-25-3p hsa-miR-2681-5p hsa-miR-299-5p hsa-miR-301a-3p hsa-miR-301b-3p hsa-miR-3065-5p hsa-miR-30a-5p hsa-miR-30b-5p hsa-miR-30c-5p
hsa-miR-30d-5p hsa-miR-30e-5p hsa-miR-31-5p hsa-miR-3127-3p hsa-miR-3134 hsa-miR-3158-5p hsa-miR-3163 hsa-miR-3187-3p hsa-miR-32-5p hsa-miR-335-5p hsa-miR-338-3p hsa-miR-340-5p hsa-miR-34a-5p hsa-miR-34c-3p hsa-miR-3529-3p hsa-miR-3613-3p hsa-miR-3616-5p hsa-miR-3618 hsa-miR-3622b-5p hsa-miR-363-3p hsa-miR-3658 hsa-miR-3662 hsa-miR-3666 hsa-miR-367-3p hsa-miR-369-3p
hsa-miR-3692-3p hsa-miR-378j hsa-miR-4273 hsa-miR-4276 hsa-miR-4278 hsa-miR-4279 hsa-miR-4295 hsa-miR-4307 hsa-miR-4308 hsa-miR-4315 hsa-miR-432-3p hsa-miR-4428 hsa-miR-4434 hsa-miR-4435 hsa-miR-4445-5p hsa-miR-4470 hsa-miR-4475 hsa-miR-449a hsa-miR-4516 hsa-miR-452-5p hsa-miR-4531 hsa-miR-454-3p hsa-miR-4656 hsa-miR-4659a-5p hsa-miR-4659b-5p
hsa-miR-4677-5p hsa-miR-4687-5p hsa-miR-4688 hsa-miR-4690-3p hsa-miR-4701-5p hsa-miR-4720-5p hsa-miR-4776-3p hsa-miR-4790-5p hsa-miR-4795-5p hsa-miR-4799-3p hsa-miR-4802-3p hsa-miR-489-3p hsa-miR-5190 hsa-miR-519a-3p hsa-miR-519b-3p hsa-miR-519c-3p hsa-miR-519d-3p hsa-miR-526b-3p hsa-miR-539-5p hsa-miR-548a-3p hsa-miR-548ac hsa-miR-548ae-3p hsa-miR-548ah-3p hsa-miR-548aj-3p hsa-miR-548aj-5p
hsa-miR-548am-3p hsa-miR-548aq-3p hsa-miR-548ar-3p hsa-miR-548aw hsa-miR-548az-3p hsa-miR-548az-5p hsa-miR-548bb-3p hsa-miR-548c-3p hsa-miR-548d-3p hsa-miR-548e-3p hsa-miR-548f-3p hsa-miR-548f-5p hsa-miR-548g-5p hsa-miR-548h-3p hsa-miR-548j-3p hsa-miR-548s hsa-miR-548t-5p hsa-miR-548x-3p hsa-miR-548x-5p hsa-miR-548z hsa-miR-555 hsa-miR-5571-5p hsa-miR-5582-3p hsa-miR-5588-5p hsa-miR-5590-5p
hsa-miR-561-3p hsa-miR-5684 hsa-miR-5685 hsa-miR-5703 hsa-miR-573 hsa-miR-576-3p hsa-miR-588 hsa-miR-596 hsa-miR-602 hsa-miR-6082 hsa-miR-6085 hsa-miR-618 hsa-miR-6739-3p hsa-miR-6740-5p hsa-miR-6743-5p hsa-miR-6749-3p hsa-miR-6756-3p hsa-miR-6779-3p hsa-miR-6789-5p hsa-miR-6813-5p hsa-miR-6824-5p hsa-miR-6832-3p hsa-miR-6839-5p hsa-miR-6853-5p hsa-miR-6875-3p
hsa-miR-6882-5p hsa-miR-6884-3p hsa-miR-6885-3p hsa-miR-6886-3p hsa-miR-7156-5p hsa-miR-7159-5p hsa-miR-7845-5p hsa-miR-92a-3p hsa-miR-92b-3p hsa-miR-93-5p hsa-miR-95-5p hsa-miR-98-5p
